# Arginine: Glycine Amidinotransferase Deficiency (AGAT Deficiency)

Organism: Rattus norvegicus
Source: PathWhiz, Enrichment Map gene sets
Note: members projected from human orthologs

Genes (19):
Cps1, Got1, Gatm, Gamt, Slc25a15, Asl, Pycr2, Nos1, Eprs1, Dao, Oat, P4ha3, Prodh1, Ass1, Otc, Arg1, Glud1, Ckb, Rars2

Identifier: PW000084
